Organism: Homo sapiens
Source: DIANA-TarBase v9

Targets supported by HITS-CLIP (1372):
ZNF747, CNDP2, LDLRAD4, RPL11, LHX2, GSPT1, WDR26, ORC4, SH3BGRL2, HERPUD1, ABL2, UQCRB, SNX30, FUT9, PEX1, AFDN, ENSG00000282034, FCGBP, CREBRF, SART3, AP2B1, RALYL, SYN3, CEMIP2, NXPE3,
CEBPZ, NFATC1, BHLHE22, ZMYM5, DST, PIK3CA, CTNNB1, TSC22D1, ARF1, SPPL3, CCDC28A, BECN1, EDC4, ANKLE2, MAGI3, GALNT16, ISCA2, ZER1, PHB2, NUCKS1, TRANK1, SNX27, BMPR1B, NIT2, TDRD3,
TBCC, SNRNP200, VPS11, ARL2BP, PFDN1, TXLNG, LRP6, LRRC41, LAMA4, ARL2, ZNF777, H3-3B, TXNDC16, KDM5B, PTPN18, RETREG1, RAB29, DGCR2, GOLGB1, KAT6A, DLG4, APLP1, AQP1, BEST1, NCAM1,
GYG1, ZNF574, EFNA3, BAD, OR2L13, APBA2, MID1, NHERF1, FBN2, KCNQ5, ATP5MG, TRAF4, OSGEPL1, DYRK1A, EIF1B, IFT20, TANC1, DTNA, INO80D, DUSP22, FKBP1A, TCP1, LIPA, ACTL6A, SYNRG,
SPTBN1, STMN2, KMT2C, LRP1, COL6A2, RUFY2, GGA3, ABHD2, ETS2, HSP90AA1, PRDM2, TTL, MTREX, XRCC5, CLASP2, KIAA1217, MVB12B, UNC45A, ABCG2, MAPK1, NMNAT2, YIPF5, FAM107B, RPS6KA2, ZBTB20,
KLHL31, DNAJC6, USP15, IFT38, GIGYF2, PIK3R1, PI4KA, NLGN4Y, GPM6A, PAK2, BAZ1B, AHNAK, TNS1, SWAP70, BRD2, STK3, SEC62, EZH1, CPEB3, PSMD1, TBC1D20, PRICKLE1, ZNF281, FAM184A, MRTFB,
ADGRL1, GOLM2, LACTB, MNAT1, ZFP91, SPAAR, DOLPP1, MYH9, CP, MT-ND4, GRM7, MBNL2, ZC2HC1A, KCNN3, TRIM37, QTMAN, HSP90B1, UBR7, UBE2Q2, ZNRF3, KMT2A, LARP4B, ANTXR1, ACSS1, TCEAL8,
LRRC7, NAPB, AP3D1, STRN4, DCLK1, USP3, CAMSAP2, TTC7B, NR3C2, ASPNAT, KBTBD2, GPRC5A, EHBP1, MYL9, ABR, RICTOR, COPS4, ICAM5, ZSCAN2, MEF2C, CPT2, GPNMB, H2BC5, SLC24A2, SLC9A8,
PXDN, LAMP1, TOX4, PHACTR3, PRRC2C, TOMM40, RGCC, PCDHGA6, ARRB2, DCLK2, PKM, SREK1, SMC2, TUB, POU3F3, TMEM131, ZNF32, HSPG2, MAFG, CD99, DDX21, ST8SIA3, CALD1, MOCS2, VPS45,
BRAP, ZNF655, CTNND2, CDH18, ARHGEF12, CXCR4, APLP2, SIN3B, CDC42BPB, REV3L, RAB8B, ICAM1, HDHD3, PKD1, BAG6, GAL3ST1, FAT4, ADGRL3, KATNIP, NFAT5, RAPGEF2, TTN, MYOZ3, LIN7A, RYR2,
ARPC2, PCDHGB5, HK1, HDAC9, ENSG00000261459, LSM11, GJA1, ADNP, PLXNB1, CHCHD10, SYNE2, RPS6KA3, SMARCA4, GATC, MTSS1, NACA, CSMD1, NEDD4L, RIMS1, RFT1, PTPRB, YLPM1, SLC7A3, ADIPOR1, LYST,
PHC3, SRCAP, EPHB2, UBR1, DLG5, INTU, GSK3B, ZBTB21, RASGRF1, ARL8A, LRRC8A, MMP16, CEP350, TMCC2, UNC5A, GTPBP4, IRS1, PPA1, PCSK1, RASAL2, TP53BP1, PABPC1, PCLO, NCOA3, ARID1A,
SP1, PCSK2, ZNF436, ZDHHC14, CUL1, RHOT1, HSF1, STXBP3, HNRNPA2B1, POU2F1, VEZT, PCDHGA10, FIGNL1, TCF12, TRAPPC10, LZTFL1, SRP72, OTUD1, NR4A2, RGL2, HNRNPA0, KIT, ANGPT2, SPIN1, EPRS1,
SCN8A, AMPD2, ENSG00000284341, ZNF462, JAZF1, NCAM2, MASP1, SETD5, DNAJC7, NAA50, MACO1, GRIA2, ANKRD13C, MCTP1, PRKACB, SEC22A, WIPI1, STC1, LMTK2, RHEB, PBRM1, MED13L, USP24, PKIA, MAD2L1BP,
PEX19, PHLPP1, WDFY3, AHCYL1, MRPL52, EIF5, COL12A1, PAX6, SBNO1, GSN, ACAP2, WDR47, PPP1R9A, DNAJC16, PCDHGC4, AVL9, FOXK1, PHLDB1, CSDE1, SMC6, CDK16, ATXN7, UQCC2, PIK3R4, ATL1,
NXF1, NRXN1, BICD2, TCF20, DHX34, ENPP2, LARP1B, ENSG00000273217, PLXNA4, PEG3, PPP4R3A, FBXL19, ZFR, PCDHGA2, ESYT2, SEMA3C, HADHA, PANK3, TCERG1, MAGED2, EPN3, SF3B2, FGD6, CYTH3, USP25,
PDIA3, NEURL1, NOL4, CEP170, ZNF516, JADE1, NBEA, PHF20, NR1D2, QDPR, HIVEP2, TDP1, SMURF2, PSD3, RPS6KA1, RALB, SYNCRIP, EPAS1, GPC4, DDX3Y, SCP2, STRN, CCPG1, KCNA3, PPFIBP1,
ITSN1, ZKSCAN1, CA10, TRIM28, TMEM8B, CDK5R1, ZFHX2, HEXIM1, RB1CC1, PRRC2A, ZBED8, ATP1B3, ANAPC4, VAPB, BCLAF1, TAX1BP1, LYNX1, ICE1, TOGARAM1, LRP1B, SAR1A, PDZD8, VPS4B, RSF1, NRP2,
SOX4, SERPINH1, CACNG5, DCTN4, TLCD4, GFPT1, DMD, RWDD1, SDHB, AKAP12, PHLPP2, NRIP1, RIMOC1, PGRMC2, PPP4R2, PLD3, CREB3L2, ANKHD1, NOS1AP, VEGFA, HSPH1, SH3BP5, RPL29, SNX25, PCDH17,
OTUD3, RFX5, DLG3, PCDHGA1, SEPTIN11, DES, LIG4, NRXN3, NSL1, LEMD3, DDX50, TECPR2, FOXRED1, TRO, CEMIP, ATP2B3, DOCK7, CNTNAP2, FEZ1, FAF1, GAN, MAP4, WARS1, PIAS1, PRMT5,
PLEKHA6, TLE4, SMC3, SESN3, BDP1, NTPCR, PLEKHA5, NTN4, RBM33, TPR, HTT, ATXN2L, PCBD1, LRRFIP2, PBX1, PTPRO, KCNT2, RGL1, EPM2AIP1, GLMN, SPTBN2, CORO1A, MCM3, DNAJC10, NREP,
ANKHD1-EIF4EBP3, DOCK6, MIER3, ANKRD12, WDR1, WASF1, GTF2I, GUCY1B1, CACNB4, L1CAM, STAT4, IFI27, CBLN4, NCALD, MRM3, SLC4A8, BCLAF3, KIF2A, STAU1, DDR2, ZNF106, ATP6AP1, TRIM32, TOPBP1, KIF5C,
OTUD5, HMGCS1, EMC8, WBP4, PI4KB, SESTD1, XIAP, EPN2, PCDH7, LAMB2, ENSG00000286192, GORAB, HELZ2, LRCH3, PTK2B, SF3A1, LONRF1, PSKH1, CYLD, ARHGEF3, SLC12A2, NAV2, ZNF431, ZNF407, MLC1,
PARP2, RNF167, NUFIP2, CLTC, ARSA, MMS19, ERGIC3, DDHD1, DHX15, KIAA1191, SLC17A7, FCHO2, ZNF703, GOLGA8A, PPL, NRCAM, HOPX, ZBED6, TLN2, ZBTB18, GNA11, TMBIM1, ATP2B4, N4BP2, ASCC2,
PTDSS1, ZNF234, PLCB1, UBQLN1, NAP1L2, PTGDS, NALF1, SIPA1L3, PDE4B, KIAA0408, PALS2, ENSG00000284292, GLOD4, PFKM, SOX11, NTM, MADD, FNDC3A, ADAM9, ARL5B, PLPPR3, TMEM196, CHD1, RAVER2, ARMCX2,
HNRNPR, G2E3, MBOAT7, ENSG00000254706, AFTPH, GLCCI1, DSTYK, PCDHGA12, DISP2, ENSG00000285238, SEZ6L2, AKAP11, PCDHGB7, ARL2-SNX15, FAR1, MARCHF7, TSHZ2, PTGFR, BLTP1, FGD4, PCDHGB1, KPNB1, PPIG, MINDY3, ANKRD26,
TMEM161B, RFX3, ENSG00000283782, DIDO1, EXOC4, PCDHAC2, RYBP, KLF9, CPEB2, ENSG00000289282, PSME4, TASOR2, MGA, NELFE, ATXN1, MAGI2, TXNL1, KIF1A, EEA1, ZYG11B, L2HGDH, CHD2, PCDHGA4, EXTL3, CSNK1G1,
MEPCE, GABRA1, AATF, ARHGAP26, ENSG00000289690, COIL, KDM5A, EIF4ENIF1, BRD10, NFKBIZ, ATP7A, PCDHGB4, ENSG00000258830, TMCC1, KAT7, BAIAP2, SERPINE2, ZC3H8, C19orf53, CCDC7, STAT1, MBLAC2, SPSB1, GLCE, SCAF11,
CUL4B, KDM7A, ENSG00000288894, PCDHGC3, PCDHGB6, CPEB1, MYL4, EPHA5, NDRG3, EIF4G2, SLC35F2, ECI1, LRBA, ZNF644, MAPKAPK5, LRPPRC, PDK3, TARBP1, ATL2, PCDHGA5, KCNQ2, IGF2R, VSTM2A, FRRS1L, COL1A2,
EPC2, MAOA, STXBP1, PAPOLA, FRY, ARK2N, RNF19A, ECE1, USP9X, FBXO33, RAF1, GEMIN5, PDXDC1, MDM2, FARSB, UBE2B, AEBP1, UTP18, WASHC5, LYSMD3, DYNC2I1, OBSL1, NELL2, DOP1A, UHMK1,
CYP2R1, SUPT6H, PPP1R1B, AP1G1, PCSK7, MAPK8IP3, ZDHHC2, UBE2R2, ZCCHC2, PPARD, GRM8, MRPS27, KIAA1958, GALNT10, POFUT2, TCAP, UBP1, EFR3A, PDE1C, SPAG9, IQGAP1, ECHDC1, ENSG00000260836, CHST3, ANKRD50,
IGF1R, KIF5B, JAK1, GLP1R, ENPP4, PWWP3A, ENSG00000267699, LRRTM2, SEPSECS, TSHZ1, PDE8B, PNISR, OPTN, SPRED2, PRR14L, ZNF154, H1-0, PCF11, ZFP91-CNTF, GNL1, RNF220, FBXO30, ITCH, HYLS1, MACF1,
DNER, APPBP2, SPTAN1, GNB1, ETV1, MTCL1, DPH1, USP14, CDK12, C6, ZNF598, DSCAM, ZNF142, SMARCA2, PPP2R2B, PDE1A, FSD1, HNRNPK, RSRP1, SLC5A6, VCPIP1, MARCHF6, PCDHGA8, SCN1A, CAV1,
TRIM39, H4C4, CAMTA2, OXR1, CREG2, CPSF2, CMTR1, ARHGDIA, NPC1, WAPL, ATAD1, MYOF, SLC44A1, CAPRIN2, SEMA6B, SAC3D1, PCDHA6, TMEM106B, EARS2, SRSF10, COPS2, TSC22D3, CCNA1, RAD50, APC2,
SORL1, CNTNAP1, KIF3B, GAB1, ALPL, SEC16A, CISD2, NTRK3, DLC1, MAP1B, PCDHGA11, THOC7, SHTN1, NEO1, DDHD2, ARL4C, PSMC2, CPLX1, PCDH9, DCHS1, PAK1, ZNF704, XPR1, HES1, ATP8A2,
PRDX5, HOOK3, PALM2AKAP2, MARCHF9, DPYSL5, STRBP, H4C9, ARPC1B, KANSL1, SYP, EPHA6, TRMT11, KCNQ3, AAAS, MYPN, DLG1, TOR1AIP2, YEATS2, POU3F2, SEC24A, ADIPOR2, HECTD3, LGALS8, SASH1, WNK1,
LTN1, ENSG00000255330, NCOA2, BARD1, VAC14, GORASP2, GPHN, ONECUT2, METTL3, DNAJC1, ZNF133, STT3A, TGFBI, NSFL1C, PSMD2, FERMT2, IBTK, ETS1, ARHGAP32, DCTN1, IARS1, SLC30A1, KATNA1, HDDC2, ALDH6A1,
SETD2, COG2, CERS6, CEP20, SEMA7A, KDM6B, TSPAN5, CDH5, DNAJA2, SLC27A1, TIGD4, XPOT, PUM1, TSN, NEGR1, ESRRG, PPFIA3, PPIP5K2, KIF1B, KLHL29, RGS3, PER2, ZFHX4, R3HDM2, CACNA2D1,
PMPCB, MEAF6, MARS1, CSE1L, KCTD16, PCNX1, GABRA2, SEC61A1, H2AC8, AXL, HRK, MVD, PCDHGC5, ZYX, REEP1, WDR45B, VIPR1, KRCC1, IREB2, RPUSD3, SPEN, ADGRB3, HADH, FMC1-LUC7L2, VBP1,
NDUFAF7, TNXB, SRCIN1, P4HA1, GLG1, LTBP3, DDX3X, DAGLB, CRTC3, EBAG9, DOK5, ZC3H7B, RNGTT, FIBP, MAP1A, HIPK2, HIPK1, OTUD7B, USP9Y, TM9SF4, PLAT, PCDHB11, PTPRU, DDX46, KSR1,
TACC1, RBM22, OVCA2, RNMT, ANKRD44, PRKCB, TRIO, ELP6, PLPPR1, TBC1D13, HCFC1, MXI1, VIM, PIK3R3, FARP2, ARFGEF3, FUBP1, MTMR7, PSMD5, UBR4, SPECC1, SMG1, INA, RNF44, SF3A3,
PAK3, CHMP1B, CRTC2, SLC6A7, HPCAL1, WDR17, TBC1D23, HSPA4L, NFIC, FBXO21, LYN, TP53INP2, KLHL9, MRPS14, GPRIN1, INTS8, WAC, FRYL, IFIT1, LMBRD2, PRKDC, ARFGEF1, MED29, PHYHIP, FAM43A,
ZNF213, KIAA0930, MDN1, RRBP1, ENSG00000291302, MYO9A, TMX3, MSL2, HEATR5B, ZNF318, PGD, SHANK3, SIX4, NRN1, CEP250, UBE2K, HMGB3, SAFB, TP53BP2, TIGD7, ARF4, SF3B1, NPTXR, CNOT6, SLAIN2,
PPP2R5A, SATB1, TPT1, LSM3, PPP1CC, FAM53B, PTPRM, ING1, HDAC4, GPR137C, PRKD2, TNKS, SMC1A, DBN1, NOM1, TPMT, GEMIN7, TMEM91, C6orf62, TRIM39-RPP21, PPP2CB, HMGXB3, DCAF7, CPSF6, COP1,
CDH13, IPO5, C1QA, MLEC, DERL2, MBD2, SLU7, RAB4A, DLG2, NCOA1, PTPRZ1, SMPD4, NOTCH2, SLITRK2, ASB7, CRNKL1, DMXL2, SSH2, TSKU, COX5B, FBXO16, BIRC6, CTSL, AGPS, USP42,
JADE3, PURB, ZNF207, MAST3, EIF4G1, HECTD1, ASIC1, NRDE2, KDM1A, MAGI1, CAP1, HNRNPUL1, TRPS1, HSPB7, YY1AP1, SEC61A2, SMIM19, FBXO46, DYNC1H1, NRDC, PPP6R2, TNFAIP3, FNBP4, NCOR1, MT-ND5,
ENSG00000285130, NUP153, JAK2, HERC1, ADAM22, HAPSTR1, RNF2, MORC3, CAPRIN1, SECISBP2L, CBX5, XPO5, SEMA6D, SMIM14, SON, CNOT3, GTF2A1, SEZ6, TRIP12, R3HDM1, CAMKK2, RALGAPB, LZTS1, INSM1, ST6GALNAC3,
PCDHGA3, ARHGEF9, NIPSNAP2, TAOK3, KPNA5, COL1A1, SND1, CHD4, SLIT3, SLC7A8, PCDHGB3, VASH1, RCOR3, APAF1, NEFM, CEP192, PGK1, DDB1, ATP6V1B2, WDR37, TMEM168, YPEL5, SUGP1, COQ9, ZNF79,
DNAJC8, IQCC, HYCC2, MON2, USP34, PARVA, EXOC2, UBE2J1, MYC, USO1, DICER1, DAPK1, FYN, AP3M1, PJA1, SLC6A1, FGD1, MEST, OGFOD1, ENSG00000264324, NUP58, PPP1R12B, TBC1D31, ABCC9, ENSG00000285542,
KLHL22, EPHX1, DIP2C, HECW1, HMGB2, PTPN4, PHTF2, UBE3A, TRPM3, ANK2, CELSR2, GABBR2, RAB3B, ZNF521, EAF1, BHLHE40, SERAC1, MAP3K4, SLC2A3, CHPT1, ENSG00000286001, ROCK1, DNAJA4, TSPAN14, TCFL5,
UBN2, TRPM7, DCP1B, PCDHGA9, SNX5, CDH11, FLOT1, PCDHGA7, RPL19, RAP2A, ARHGAP44, PSMF1, STAT5B, KCTD4, ARF3, TAC3, ATP6V1A, DYSF, MATR3, CCT4, INPP5A, RND1, DLGAP1, ZBTB38, COBLL1,
TMEM51, DIP2B, PDCD10, PTPN21, TNRC6B, ZDHHC17, SAT1, YWHAE, JAM2, POLR3K, ENSG00000289720, ATP5MC3, CNR1, RAB11FIP2, UQCRC2, ZMIZ1, DNAAF9, MLLT10, PODXL, KPNA3, ORC3, DCP2, MXD1, ALDH9A1, SSX2IP,
FAM131B, DUS4L-BCAP29, HSF4, FBXO11, SSRP1, SLC25A6, RAP1GDS1, FAM120A, SP4, IGFBP4, RAB2A, TET2, UCHL1, ENSG00000258539, LUZP1, AIMP2, PRUNE2, ADCY1, POLB, KBTBD4, CKB, FBXL17, MKKS, CCDC88A, RBM28,
RABGAP1, EXT2, GCC2, MFSD8, MAP2, ZEB2, CEP97, AKAP9, KDM4B, CCDC32, TOE1, PCDHGB2, ACTR10, ENSG00000250424, CHAC1, TAF1, PDS5B, SKIL, BTBD3, DORIP1, PCNX4, SYNE1, RAPGEF6, HELZ, USP8,
FAM20B, TMEM263, CADPS, CUL2, KANSL3, AP5M1, ITGAV, IDH1, MRM2, SLC41A1, AKAP13, PPFIA2, H4C5, MYOM3, LETMD1, TUBA1B, SRFBP1, LIMCH1, EPB41L4B, STX5, REEP3, ZBTB4

microRNA: hsa-miR-127-5p
